Organism: Homo sapiens
Source: Enrichr library PheWeb 2019
Set type: genes mapped to variants associated with a trait
Resource: http://pheweb.sph.umich.edu/

Genes (26):
KCNMB2, SCN5A, AGTPBP1, MPHOSPH6, KCND3, SOCS5, NEDD1, PIK3C3, SCML4, CDK14, GFRA2, OR6A2, LINC01619, CTD-3193O13.9, GYPB, MYO16, H3-7, HMGN5, CNTN5, THRB, SLC35E2B, SAMHD1, CRIPT, NTRK2, KLHL13,
COL16A1

Gene set: Benign mammary dysplasias
